Organism: Sus scrofa
Source: Gene Ontology annotations
Aspect: molecular function
Evidence codes: IEA electronic annotation

Genes annotated directly (3):
- ATP10D (ATPase phospholipid transporting 10D (putative)): enables, IEA
- ATP10B (ATPase phospholipid transporting 10B (putative)): enables, IEA
- ATP10A (ATPase phospholipid transporting 10A (putative)): enables, IEA

GO term: glycosylceramide flippase activity
Catalysis of the movement of glycosylceramide from the exoplasmic to the cytosolic leaflet of a membrane, using energy from the hydrolysis of ATP. Glycosylceramides are ceramides containing a functional group derived from a sugar.
Identifier: GO:0140351
Synonyms: glycoceramide flippase activity; glycosylceramide flippase activity (exoplasmic to cytosolic leaflet)
Parent terms: is a sphingolipid intramembrane carrier activity; is a flippase activity
